GO term: nitrate assimilation
Species: Pseudomonas aeruginosa PAO1
Database: Gene Ontology annotations
Description: The nitrogen metabolic process that encompasses the uptake of nitrate from the environment and reduction to ammonia, and results in the incorporation of nitrogen derived from nitrate into cellular substances.
Identifier: GO:0042128
Parent terms: is a nitrate metabolic process; is a nitrogen cycle metabolic process
Aspect: biological process
Evidence codes: IBA biological aspect of ancestor; IDA direct assay; IEA electronic annotation; IMP mutant phenotype

Genes annotated directly (3):
- narJ (respiratory nitrate reductase subunit delta): involved in, IBA
- PA1006 (hypothetical protein): involved in, IMP PMID:23409004
- snr1 (cytochrome C Snr1): involved in, IDA PMID:11222615

Genes annotated directly: involved in, IEA (4):
narK2, nirB, napA, nasA
